SBB061682
Homo sapiens, DSigDB

Evidence: PubChem bioassay activity

Targets (4):
- CYP1A2 (cytochrome P450 family 1 subfamily A member 2)
- CYP2C19 (cytochrome P450 family 2 subfamily C member 19): Potency 7.9433 uM
- CYP2D6 (cytochrome P450 family 2 subfamily D member 6 (gene/pseudogene)): Potency 3.9811 uM
- NR3C1 (nuclear receptor subfamily 3 group C member 1)
